Curated Gene Ontology annotations of one organism
Evidence codes: ISS sequence or structural similarity

membrane (cellular component, GO:0016020)
- rho (Rhodopsin): located in, ISS

photoreceptor disc membrane (cellular component, GO:0097381)
- rho: located in, ISS

plasma membrane (cellular component, GO:0005886)
- rho: located in, ISS

G protein-coupled opsin signaling pathway (biological process, GO:0016056)
- rho: involved in, ISS

absorption of visible light (biological process, GO:0016038)
- rho: involved in, ISS

transducin-mediated opsin signaling pathway (biological process, GO:0141190)
- rho: involved in, ISS

11-cis retinal binding (molecular function, GO:0005502)
- rho: enables, ISS

G protein-coupled photoreceptor activity (molecular function, GO:0008020)
- rho: enables, ISS

Organism: Cottocomephorus grewingki
